# Bardet-Biedl syndrome 15

Organism: Drosophila melanogaster
Source: Alliance of Genome Resources disease annotations
Evidence codes: IEA electronic annotation

A Bardet-Biedl syndrome that has material basis in homozygous mutation in the WDPCP gene on chromosome 2p15.

Associated genes (1):
- frtz (fritz): implicated via orthology, IEA based on WDPCP (Hsa)

Identifier: DOID:0110137
Synonyms: BBS15
Parent terms: is a Bardet-Biedl syndrome
